Organism: Homo sapiens
Source: Harmonizome dataset HPO Gene-Disease Associations
Set type: phenotype
Association: gene-phenotype associations by mapping disease genes to disease phenotypes
Measurement: association by data aggregation

Genes (185):
GPC3, EDN3, NELFA, PHGDH, PTCH2, MED12, CHD7, IFT80, G6PC3, HDAC8, ACVR1, CEP290, SHH, L1CAM, ERCC4, SNX3, SLC26A2, FRAS1, TMEM67, FGFR2, ROR2, NRTN, EDNRB, LMBR1, RPGRIP1,
PHF8, NAA10, RPGRIP1L, TCTN3, MYH3, MSX2, CHST14, CRLF1, XYLT1, RET, FANCF, PTCH1, GTF2IRD1, TP63, RUNX2, RFC2, EZH2, MYBPC1, EPHX1, TMEM231, SLX4, RECQL4, SF3B4, CRPPA, INPPL1,
FGF9, PTEN, BMP4, DHODH, FGF10, SNIP1, ANKRD11, MGP, ACTB, RIPK4, OFD1, RB1, RPL26, NOG, GJA1, ESCO2, BHLHA9, SMOC1, TBC1D24, ZC4H2, AP4M1, ALDH18A1, FANCB, NSUN2, GATA4,
FANCA, SUMF1, CLIP2, MEGF8, HOXD13, SATB2, FLNA, COL2A1, RAD51C, TNNT3, DYNC2I1, RAB23, ERCC1, CHN1, ECE1, DSE, TNNI2, KIF7, FANCM, CC2D2A, MGAT2, BRCA2, NEK1, RBM8A, FANCI,
HYLS1, FANCD2, WDR35, CHSY1, MIPOL1, SRCAP, DHCR7, PCNT, ACTG1, SMC1A, UBA1, B9D2, SETBP1, NIPBL, GRIP1, DYNC2H1, TMEM216, FANCE, CANT1, B3GAT3, FGFR1, FANCL, TBL2, PALB2, GTF2I,
FANCC, BCOR, NSD1, RPL11, NSD2, B9D1, LIMK1, LIFR, BRIP1, TPM2, FGFR3, LRP4, ZIC3, WNT5A, USP9X, ACAN, LIG4, HOXA13, FREM2, SMC3, BAZ1B, SALL1, WDPCP, SUFU, GDF5,
EP300, GLI3, ALG3, RAD21, FANCG, RPS19, MKS1, TBX5, DYNC2I2, CREBBP, BMPR1B, ECEL1, SALL4, LETM1, RPL15, SCARF2, GDNF, EFTUD2, SLC9A6, BMP2, TFAP2A, FBN2, TCTN2, FNBP4, MIR17HG,
RPL5, EIF4A3, ELN, IHH, FLNB, GPC4, ZBTB16, B3GLCT, FIG4, SEMA3E

Gene set: abnormality of the thumb
An anomaly of the thumb. (Human Phenotype Ontology, HP_0001172)
Link: http://compbio.charite.de/hpoweb/showterm?id=HP:0001172
